ATOH8 (atonal bHLH transcription factor 8)
Homo sapiens, ChEA3 tissue library, brain

Content: genes co-expressed with the factor in samples of this tissue

Co-expressed genes (300):
PSPC1P2, RP11-237P21.1, GNAI2, PHC2, CLDN5, TFAP2B, PROS2P, SMOC1, HES6, RP11-318G8.2, DDR1, A2M, RP11-549A6.1, OLIG1, INPPL1, TLX3, SOX8, DLL1, EEF1DP6, MCL1, CETP, PREX1, CD81, SH3BP4, ZNF454,
PSRC1, FLNA, GADD45G, RP11-54I5.1, WSCD1, EEF1D, CASZ1, FADS2, CUEDC1, BCAN, LIAT1, CENPB, TLN1, MRC2, DLL3, PTTG1IP, ADGRF5P2, EXTL3, RAB5C, RP11-219H23.1, LAMB2, IGKV1OR-3, SIRPG, CALR, CDC25B,
TOMM20P2, RP11-307N16.6, LAMP1, SYDE1, HTRA1, COTL1, COL9A3, OLIG2, IGFBP2, TRAF4, DAG1, RP11-68D16.1, SEC61A1, CTDSP1, CHST3, OR5P1P, ACTG1, C1QTNF5, AIF1L, PCDHGC3, CSF1, GALNT2, NFKBIA, PAQR4, TMEM100,
HMGB1P36, RHOBTB3, MAF1, TRIM47, WLS, GANAB, FSCN1, KLF18, PBXIP1, TRIM28, PPP1R14C, METRN, RGS16, NKAIN4, CICP24, CERS2, LZTS2, SLC75A1, RP11-124D9.1, TUBB3P1, SURF4, NXPE2, LLGL1, ADGRG1, GRN,
ACTN4, FLVCR2, CD63, HSPB1, MTA2, P4HB, NEU4, WDR1, SLC25A6P4, CD9, RHOA, APH1A, SERPINH1, RP11-323I15.2, ATP5MGP2, TRDV2, GPER1, KIRREL1, DIO3, ECE1, WWTR1, HLA-C, PTBP1, CFL1, VIM,
TMEM123, SAT2, ALPK2, CRIP2, AC004987.10, SPARC, TELO2, PKN1, RAB31, PFN1, TSC22D4, U2AF2, HLA-B, CTD-2182N23.1, SLC4A2, CEP131, IFITM3, NOTCH1, RP11-170N16.1, ZDHHC9, C1QL1, GNB2, TPM4, EIF4A1, DLST,
CCND1, SLC66A1LP, HLA-A, EFEMP2, IL17REL, SOCS3, ISL2, RCC2, LZTS1, ATP6V0E1, DNM2, MMP28, IGFBP7, ID1, TXNDC5, ARHGDIA, APOL3, EGFLAM, BTG2, SZRD1, RIC8A, PLEC, KHSRP, BCAR1, RALY,
IGFBP5, MSN, EFCC1, PTDSS2, RHOC, HMGB1P29, CACNG5, HYAL2, SRGN, FABP5P1, CCN2, ZNRF3, HIRA, ITGA7, DYNLT4, NDST1, HEG1, RP11-12D24.6, PARP1, LRP10, MXRA8, PRKCSH, RPLP0P11, A4GALT, SELENON,
RP4-743O11.1, PPIB, ERFE, FIBIN, ENG, ASCL1, RP11-382H24.2, RP11-429H5.1, SEPTIN9, SMPD1, NCAN, FBLN2, MLC1, GNA11, H1-10, B2M, H2AC4, TRAV16, COPZ2, CCAR2, RP11-313M3.1, ZCCHC24, VGLL4, BMS1P21, TPM3P2,
EHD1, SCYL1, LGALS3, GABRQ, RP5-966M1.6, MGAT4B, OR51E1, CSPG4, KLF2, PDIA4, CRYBA2, ID2, CRYAB, VCP, TRAF7, CLIC4, CDK2AP1, TENT5B, SCAMP2, GET3, E2F1, SLC6A8, VASN, TCN2, LNP1,
TNFRSF1A, ADM, RP11-10A2.1, SCARF2, AC005154.8, ADRA2B, CTNNA1, IFITM1, PARP10, FLNC, BSG, ARRDC2, EHD2, CXXC5, DBN1, CDK11B, RGL2, CEBPD, SNAI1, RAC1P4, CHADL, BOK, KRTAP21-4P, SLC38A10, CYB5R1,
PLTP, ADAM9, CD99, CHTF8, H3C10, PLOD1, CCND3, MRFAP1, TTYH3, LRRC32, ID3, ROBO4, TSPO, IER5, COL4A2, DCLK2, ITGB1, ABHD17A, BRD2, AKT1, FUT5, RCBTB1, PACSIN2, USH1C, FSTL1
